Gene set: npc2
Species: Homo sapiens
Database: Harmonizome dataset GeneRIF Biological Term Annotations
Description: Niemann-Pick disease, type C2. This gene encodes a protein containing a lipid recognition domain. The encoded protein may function in regulating the transport of cholesterol through the late endosomal/lysosomal system. Mutations in this gene have been associated with Niemann-Pick disease, type C2 and frontal lobe atrophy. [provided by RefSeq, Jul 2008] (NCBI Entrez Gene Database, 10577)
Set type: biological term
Association: gene-biological term associations from literature-supported statements describing functions of genes
Measurement: association by literature curation

Genes (7):
NEDD4L, STARD3, NPC1L1, NPC2, GNMT, PPARA, NPC1
